microRNA set: negative regulation of protein ubiquitination (GO:0031397)
Species: Homo sapiens
Database: miEAA, GO Annotations mature

microRNAs (1):
- hsa-miR-101-3p
